# ZBTB22 (zinc finger and BTB domain containing 22)

Organism: Homo sapiens
Source: ChEA3 tissue library, lung
Content: genes co-expressed with the factor in samples of this tissue

Co-expressed genes (300):
RXRB, PBX2, BAG6, DNAJB2, DGCR2, USP19, SH3GLB2, MTCH1, CNOT12, DAB2IP, RUSF1, RGL2, TLE5, ILRUN, OBSL1, ZNF358, PHF2, HDAC11, FOXO4, FBRS, HDAC7, ZBTB4, CMTR1, SREBF2, TMEM63B,
LAMB2, WDR6, TOM1L2, LEMD2, GNL1, TAOK2, AGAP3, TEAD3, PPL, RING1, WDTC1, GORASP1, BOK, APH1A, SRF, C6orf89, LAMP1, ARHGEF17, ZER1, PTTG1IP, AKT1, RXRA, ADD1, SH2B1, MYH14,
MKNK2, MLLT1, PKN1, FKBP8, DVL3, UBXN6, LDB1, ZC3H7B, CTDSP2, ANKS1A, UPF1, VPS51, IL17RE, QARS, APLP2, ARVCF, RBM15B, EML3, PLEKHM2, TEF, DDAH2, ZNF513, BCAM, TRIM8, PACSIN2,
SLC39A7, CHMP4B, CUL7, PIP4K2B, NUMA1, CHPF, NIBAN2, TEAD2, CYB561, APP, THRA, IL17RC, ARHGEF2, NAB2, SCAP, KHNYN, RAB11FIP3, ATF6B, PIEZO1, MIB2, PEX5, MEGF6, NRBP2, SNX33, ZBTB42,
RAB43, TMEM125, MAGEF1, JDP2, SLC66A2, DTX4, NDST1, SMARCD2, NFIX, PRSS8, BRPF3, PALM3, MLLT6, KIF1C, ANAPC2, ARAP3, VWA1, ZDHHC8, TMEM129, NHERF2, LTBP3, SORBS3, PI4K2B, TSC22D4, TMEM184B,
DDR1, CAMSAP3, SKI, VPS37C, GNB1, CDC42BPG, CDC42EP1, ASAP3, PATZ1, LSM14B, CTBP1, TMEM94, CDIPT, SEC24C, EHBP1L1, PPP1R26, KLHDC3, ARAP1, AMIGO1, TLE2, C8orf82, WFS1, EXOC7, NBL1, PLD2,
CYTH3, GJC2, TRIM26, PTPRU, SLC25A23, ARL8A, ESRP2, CLSTN1, GNB2, ZNF768, SOD3, EPS8L1, RANBP10, GPR107, RAB5B, CTDSP1, ID4, CACFD1, PLXNA1, NADK, BCL2L2, PIGQ, EPS8L2, SLC35E2B, ZNF316,
GLYR1, FOXP4, ZNF362, CASKIN2, BAIAP2, TAF1C, PLXNB1, RAB17, PTK7, SDF4, REPIN1, LTBP4, DVL1, SBF1, FLOT1, ISY1-RAB43, CAMKK2, FAM8A1, UBTD1, RP5-1187M17.10, CDKN2B, DMPK, DLG3, VPS52, PPP6R2,
KCNS3, RGL3, BTBD2, RHBDF1, CBX7, SDC4, TOB2, CHD3, SACK1E, SH3BP4, MYO1C, STK25, DYNLL2, FBXW4, ADCY6, ZDHHC7, SEMA3B, DHCR24, PCED1A, PXDC1, GNA11, ZBTB7B, CSNK1D, GIPC1, DCTN1,
CCDC120, CITED2, MEX3D, RP11-2C24.9, INO80E, NELFB, CTSZ, CTNNBIP1, CFAP410, EPHB4, TPT1, NHSL3, MID1IP1, MAP3K11, MARVELD1, ZNF784, H6PD, AGRN, CD81, SLC38A10, LMF2, LRIG1, NAXD, PHETA1, EEF1A1,
HIP1R, CRAMP1, EXOC3L1, FZD1, SLC12A4, TACSTD2, SLC25A28, RPS6KA2, ARRDC1, YAP1, SCARB2, SPNS2, ZSCAN18, OGFR, PPP2CB, SSH3, ZMIZ2, ARF3, TNK2, ARHGAP23, VEGFB, TNNC1, MAPKAPK2, MOGS, TMC4,
FAM168B, BRD2, VAV2, ANXA11, PTPRF, SCYL1, MAPK11, RNF44, PICK1, GRK2, ELMO3, C21orf140, SLC44A2, ATXN1L, GAA, TBC1D9B, LZTS2, GRAMD4, UBN1, PHF10, PRKACA, ATP1A1, CTSF, TNS2, GUCD1
